microRNA set: endocardium formation (GO:0060214)
Species: Homo sapiens
Database: miEAA, GO Annotations indirect mature

microRNAs (54):
- hsa-miR-758-3p
- hsa-miR-8070
- hsa-miR-877-5p
- hsa-miR-7159-3p
- hsa-miR-3924
- hsa-miR-6867-5p
- hsa-miR-6828-5p
- hsa-miR-181a-5p
- hsa-miR-151a-5p
- hsa-miR-4501
- hsa-miR-4787-3p
- hsa-miR-520g-3p
- hsa-miR-4691-5p
- hsa-miR-6079
- hsa-miR-6820-3p
- hsa-miR-6808-3p
- hsa-miR-5695
- hsa-miR-377-3p
- hsa-miR-200b-5p
- hsa-miR-489-3p
- hsa-miR-2681-5p
- hsa-miR-5011-5p
- hsa-miR-548u
- hsa-miR-567
- hsa-miR-3164
- hsa-miR-5010-3p
- hsa-miR-223-5p
- hsa-miR-6507-3p
- hsa-miR-574-5p
- hsa-miR-7161-5p
- hsa-miR-5589-3p
- hsa-miR-466
- hsa-miR-675-3p
- hsa-miR-134-5p
- hsa-miR-3973
- hsa-miR-3135b
- hsa-miR-4666a-5p
- hsa-miR-670-5p
- hsa-miR-888-5p
- hsa-miR-4432
- hsa-miR-4482-3p
- hsa-miR-6792-3p
- hsa-miR-1287-5p
- hsa-miR-671-5p
- hsa-miR-1277-5p
- hsa-miR-200a-5p
- hsa-miR-198
- hsa-miR-297
- hsa-miR-335-5p
- hsa-miR-3118
- hsa-miR-190a-3p
- hsa-miR-148b-3p
- hsa-miR-2113
- hsa-miR-520h
